primary pigmented nodular adrenocortical disease 1
Xenopus tropicalis, Alliance of Genome Resources disease annotations

A primary pigmented nodular adrenocortical disease that has material basis in heterozygous mutation in the PRKAR1A gene on chromosome 17q24.2.

Identifier: DOID:0070546
Synonyms: adrenal Cushing syndrome, due to PPNAD1; Adrenocortical Nodular Dysplasia, Primary; Pigmented Micronodular Adrenocortical Disease, Primary, 1; PPNAD1
Parent terms: is a autosomal dominant disease; is a primary pigmented nodular adrenocortical disease
Evidence codes: IEA electronic annotation

Associated genes (1):
- prkar1a (protein kinase cAMP-dependent type I regulatory subunit alpha): implicated via orthology, IEA based on PRKAR1A (Hsa)
